Organism: Homo sapiens
Source: Gene Ontology annotations
Aspect: cellular component
Evidence codes: IBA biological aspect of ancestor; IDA direct assay; IEA electronic annotation; IPI physical interaction; TAS traceable author statement

Genes annotated directly (13):
- RPA2: part of, IDA PMID:11927569; IPI PMID:11927569; IDA PMID:2406247; IDA PMID:27723717; 3 more
- ERCC5 (ERCC excision repair 5, endonuclease): colocalizes with, IDA PMID:7700386
- RPA3: part of, IDA PMID:11927569; IPI PMID:11927569; IPI PMID:7760808; IBA
- RPA1: part of, IDA PMID:11927569; IPI PMID:11927569; IDA PMID:27723717; IDA PMID:27723720; 3 more
- XPA: colocalizes with, IDA PMID:7700386
- SMARCAL1 (SNF2 related chromatin remodeling annealing helicase 1): colocalizes with, IDA PMID:19793862; IDA PMID:19793863
- HELB (DNA helicase B): colocalizes with, IDA PMID:26774285
- TONSL (tonsoku like, DNA repair protein): colocalizes with, IDA PMID:21055983
- CDC5L (cell division cycle 5 like): colocalizes with, IDA PMID:24332808
- PLRG1 (pleiotropic regulator 1): colocalizes with, IDA PMID:24332808
- PRPF19: colocalizes with, IDA PMID:24332808
- BCAS2: colocalizes with, IDA PMID:24332808
- RPA4: part of, IDA PMID:19116208; IPI PMID:7760808; TAS PMID:7760808; IBA; 1 more

GO term: DNA replication factor A complex
A conserved heterotrimeric complex that binds nonspecifically to single-stranded DNA and is required for multiple processes in eukaryotic DNA metabolism, including DNA replication, DNA repair, and recombination. In all eukaryotic organisms examined the complex is composed of subunits of approximately 70, 30, and 14 kDa.
Identifier: GO:0005662
Synonyms: replication protein A; RPA
Parent terms: is a nuclear protein-containing complex; part of nuclear replisome
